# PMC9941348-fnmol-16-1112253.nxml--Product Of ATF4 Target Gene ATF4

Organism: Homo sapiens
Source: Enrichr library Rummagene transcription factors
Set type: gene sets mined from supplementary tables of open-access papers
Resource: https://rummagene.com/

Genes (31):
ASNS, CHAC1, FGF21, ALDH18A1, WARS1, VARS1, FGF19, GPT2, EIF2S2, VLDLR, TRIB3, AARS1, ATF3, NARS1, PTPRF, MKNK2, GDF15, VEGFA, SLC7A11, CDSN, EPRS1, YARS1, KDM7A, CEBPB, HERPUD1,
PSAT1, IARS1, JDP2, MTHFD2, HSPA5, ATG7

Study: PMC9941348
